Gene list: 17430594-table3
Species: Homo sapiens
Database: Harmonizome dataset GeneSigDB Published Gene Signatures
Study: PMID:17430594
Link: http://genesigdb.org/genesigdb/signaturedetail.jsp?signatureId=17430594-table3
Set type: PubMedID
Association: gene-PubMedID associations by PubMedID of publication reporting gene signature
Measurement: association by data aggregation

Genes (139):
ACYP2, ADIRF, ALDH7A1, ALOX15B, AR, AXIN2, AZGP1, BCAS1, BIRC6, BMP7, BOC, BTG2, CACHD1, CAMSAP1, CCN2, CCN3, CD38, CDH10, CELF1, CERKL, CIRBP, COL8A2, CPEB4, CYBRD1, DAPK1,
DLG1, DONSON, DUSP1, DYNC1I2, EEF1G, EFEMP2, EFS, EGR2, EGR3, EIF1AX, EIF5, ENTR1, EP400, EPB41L5, EPHB6, EVA1C, FAM3B, FBXO2, FHOD3, FMOD, FN1, FOS, FOSB, FUS, GALNT7,
GNMT, GOLT1A, GPR158, GPR75, GSTO2, GSTT2, H3C10, HBA1, HBB, HEXA, HSD17B12, HSPB8, IDNK, IER2, IRAG1, ISL1, KLF4, KLK11, KMT2E, KRT15, KRT5, LGR4, LSAMP, MAML3, MAP4K4,
MCC, ME3, MLLT10, MN1, MOXD1, MRGPRF, MRPS28, MRRF, MSMO1, MYG1, MYLK, MYO5B, NBL1, NCK2, NCOA1, NDFIP2, NEFH, NFATC1, NFATC2IP, NR4A1, OGN, PABPC1, PAMR1, PCBP2, PDE5A,
PDGFC, PDLIM5, PER3, PGM5, PI15, PKP1, PKP4, PODN, PPP1R14A, PPP4R2, PSD3, PTN, RAB34, RAD23B, RALA, RLN1, S100A8, SEL1L, SFRP1, SLC20A2, SLC22A17, SMAGP, SMTN, SORBS1, SPP1,
SRPK1, SSPN, SUMO1, SYNPO2, TBL1XR1, TMSB15A, TSPAN2, UBE2H, UPK3A, UTRN, WFDC1, WFDC2, WNT5B, ZFP36
